MP:0005608 cardiac interstitial fibrosis
Mus musculus, Enrichr library MGI Mammalian Phenotype 2017

Set type: genes associated with a phenotype

Genes (38):
- Uvrag (UV radiation resistance associated gene)
- Mylk3 (myosin light chain kinase 3)
- Wrn (Werner syndrome RecQ like helicase)
- Npy1r (neuropeptide Y receptor Y1)
- Csrp3 (cysteine and glycine-rich protein 3)
- mt-Co1 (cytochrome c oxidase I, mitochondrial)
- Ighmbp2 (immunoglobulin mu DNA binding protein 2)
- Lmna (lamin A)
- Tlr2 (toll-like receptor 2)
- Mybpc3 (myosin binding protein C, cardiac)
- Slc8a1 (solute carrier family 8 (sodium/calcium exchanger), member 1)
- Tnnt2 (troponin T2, cardiac)
- Npr1 (natriuretic peptide receptor 1)
- Ttn (titin)
- Slc2a4 (solute carrier family 2 (facilitated glucose transporter), member 4)
- Aars1 (alanyl-tRNA synthetase 1)
- Raf1 (Raf1 proto-oncogene, serine/threonine kinase)
- Lama4 (laminin, alpha 4)
- Tnni3 (troponin I, cardiac 3)
- Ace2 (angiotensin converting enzyme 2)
- Myh6 (myosin, heavy polypeptide 6, cardiac muscle, alpha)
- Zmpste24 (zinc metallopeptidase, STE24)
- Slc4a1 (solute carrier family 4 (anion exchanger), member 1)
- Atp2a2 (ATPase, Ca++ transporting, cardiac muscle, slow twitch 2)
- Asxl2 (ASXL transcriptional regulator 2)
- Myh10 (myosin, heavy polypeptide 10, non-muscle)
- Dnm1l (dynamin 1-like)
- Plau (plasminogen activator, urokinase)
- Hey2 (hairy/enhancer-of-split related with YRPW motif 2)
- Agtr1a (angiotensin II receptor, type 1a)
- Opa3 (optic atrophy 3)
- Nox4 (NADPH oxidase 4)
- Plat (plasminogen activator, tissue)
- Akap13 (A kinase anchor protein 13)
- Sos1 (SOS Ras/Rac guanine nucleotide exchange factor 1)
- Cap2 (cyclase associated actin cytoskeleton regulatory protein 2)
- Nek6 (NIMA (never in mitosis gene a)-related expressed kinase 6)
- Bcl6 (B cell leukemia/lymphoma 6)
